Relations of Homo sapiens IGHV4OR15-8 in curated interaction databases, through Pathway Commons

IGHV4OR15-8 interacts with EZH2 (BioGRID) [PMID 27634302]; SUZ12 (BioGRID) [PMID 27634302].